farnesol catabolic process (GO:0016488)
Homo sapiens, miEAA, GO Annotations indirect mature

microRNAs (35):
- hsa-miR-1244
- hsa-miR-142-3p
- hsa-miR-145-5p
- hsa-miR-155-5p
- hsa-miR-15a-5p
- hsa-miR-15b-5p
- hsa-miR-16-5p
- hsa-miR-195-5p
- hsa-miR-3123
- hsa-miR-3136-5p
- hsa-miR-3179
- hsa-miR-325
- hsa-miR-3611
- hsa-miR-3919
- hsa-miR-3940-3p
- hsa-miR-424-5p
- hsa-miR-4439
- hsa-miR-452-5p
- hsa-miR-4676-3p
- hsa-miR-497-5p
- hsa-miR-548ao-5p
- hsa-miR-548ax
- hsa-miR-5585-5p
- hsa-miR-628-3p
- hsa-miR-648
- hsa-miR-6760-5p
- hsa-miR-6838-5p
- hsa-miR-6864-5p
- hsa-miR-6878-5p
- hsa-miR-7515
- hsa-miR-892c-3p
- hsa-miR-9-5p
- hsa-miR-922
- hsa-miR-943
- hsa-miR-98-5p
